Transcription factor: HOXA3 (homeobox A3)
Species: Homo sapiens
Database: ChEA3 tissue library, muscle
Content: genes co-expressed with the factor in samples of this tissue

Co-expressed genes (300):
HOXA4, YPEL3, HOXA7, CTDNEP1, ZNF703, PCBP1, HOXA10, PABPC4, CCM2L, LBX1, HSPB6, HOXA9, RP11-291L22.9, NFIX, FAM53C, SLC2A4RG, VPS52, TLE1, D2HGDH, SLC37A4, MAP2K7, TBC1D17, FBRSL1, C1QTNF9, CARM1,
PSMF1, CAMTA2, WDTC1, TBX1, MAN2A2, MAMSTR, GPS2, AKIRIN2, RNF166, USP21, ZNF865, AK1, C15orf61, ZSWIM9, GOLGA7B, MAFA, PDE4A, HEXD, DEXI, CCDC97, SPATA2, RAB40B, STAC3, RITA1, TOB2,
HOXA6, PNPLA2, SOX18, ZNRF1, RP11-274B21.3, TOB1, ZNF341, OR7E47P, R3HDM2, SELENBP1, ZNF358, FOXK2, TAF4, SLC38A3, SLC43A1, RAB1B, SNX20, CMBL, RCC1L, TAFAZZIN, SYPL2, AAMDC, NOTUM, CBFA2T3, COX6A2,
STUB1, FUZ, GRTP1, FBXO31, GSTM2, CBX7, ZBTB7A, AGAP2, TMEM8B, MYPOP, DHPS, HOXC10, ARIH2, RSAD1, TRIM7, DCUN1D2, CYP4F35P, RP11-451G4.2, FXYD1, RGMA, CEBPB, NHERF2, NDRG2, RASA4, PPP1R1A,
ZNF784, TMEM143, SEC16B, USF2, ST13, WFIKKN2, DYRK1B, WDR24, FAM131B, SP2, GFOD3P, SULT1A4, HSPA12B, SLC25A28, FAM50B, NFIC, DENND4B, ARX, CAPN3, CACNG1, PINK1, MAOB, GCSHP5, MRLN, RASA4B,
SPSB3, ABTB1, FASTK, MAF, DVL1, SCN1B, QDPR, MAF1, HOXC9, FOXD3, RASD2, SH2B2, LSM14B, OPLAH, MAP2K2, CHMP6, DHRS4, COQ9, ARHGEF15, GPIHBP1, VAMP2, SDHC, KANK3, PTGDR2, UCKL1,
GCSHP3, CDNF, MID1IP1, MSH5-SAPCD1, GAMT, NEURL4, MN1, POMT1, FOXO4, GRIP2, ZNF524, SMDT1, FHOD1, MRPS2, CRAT, UBALD2, C10orf143, MLLT6, HADH, RXRB, KDM8, SEMA6C, DNAJC4, ZNF579, HSF4,
ECH1, DMTN, HSF1, RP11-949J7.8, ENSA, IDI2, ATP5F1D, PRKACA, SLC24A3, TMEM52, RXRA, PRICKLE3, AKTIP, RP11-274B21.2, NPRL3, OSBPL1A, TBC1D14, CNKSR1, LRRC20, IQSEC3, HIRIP3, CHTOP, CACNG6, PLCD3, EMC9,
KLHL38, MACROD1, IMPA2, DYNLL2, ZNF768, EN1, CDK11B, TCF15, ACADS, PPP3CB, THTPA, INTS11, SIRT3, RTN4RL2, INCA1, SDR39U1, PATL1, NATD1, VPS51, TMEM109, C6orf136, RTN2, AC093063.2, AKT1S1, ANKRD40,
NOL3, GRK2, THAP7, ADHFE1, SIX1, CPTP, OAZ2, DGAT1, ADSS1, MEF2D, TUBA4A, ANKRD35, NFATC1, NANOS1, AKT2, TIRAP, PROB1, METTL17, POLL, PTP4A3, RANBP10, ADSL, LINC02881, NOXA1, ASB10,
RP11-51F16.9, FHL3, GPR146, GSTM4, EXOC3, PGAM2, ARL6IP4, METTL25B, NLRX1, COBL, CUEDC1, ULK1, HOXD3, EPHX1, UBE2B, FBP2, POLDIP2, SKOR1, NSFL1C, PELP1, TSSK1A, PPM1J, MESP1, MAP3K10, PRR34,
TESK1, VPS4A, ZBED1, MLXIPL, HOXA5, STIM1, RMND5B, HIF1AN, RP11-1212A22.4, SLC29A2, DBNDD2, ASB12, JPH1, TECR, LRRC14B, USP10, TNFSF12, CHRNA10, RP11-574E24.3, RPIA, TLE2, TMEM201, TMOD4, MTLN, MRPS24
